# C16orf54

Organism: Homo sapiens
Source: miEAA, miRTarBase mature

microRNAs (2):
hsa-miR-335-5p, hsa-miR-6807-5p
